PLXNB3
Homo sapiens, miEAA, NPInter mature

microRNAs (4):
- hsa-miR-657
- hsa-miR-4316
- hsa-miR-558
- hsa-miR-331-3p
